mRNA levels reduced
Caenorhabditis elegans, WormBase phenotype annotations

Animals exhibit decreased levels of messenger RNA compared to control.

Identifier: WBPhenotype:0000137
Parent terms: is a mRNA expression variant

Genes whose perturbation gives this phenotype (139):
- fat-2 (Delta(12) fatty acid desaturase fat-2;Fatty acid desaturase): (RNAi) WBPaper00031804
- eif-2Bdelta (Translation initiation factor eIF2B subunit delta): (RNAi) WBPaper00032136
- C45E1.5 (FBA_2 domain-containing protein): (RNAi) WBPaper00036075
- C30H6.9 (Altered inheritance of mitochondria protein 36, mitochondrial): (allele) WBPaper00035985
- fat-7 (Delta(9)-fatty-acid desaturase fat-7): (RNAi) WBPaper00029195
- brf-1 (B-related factor 1): (RNAi) WBPaper00046188
- ada-2 (SANT domain-containing protein): (RNAi) WBPaper00040863
- Y57E12AL.6 (uncharacterized protein): (RNAi) WBPaper00027365
- kri-1 (FERM domain-containing protein): (RNAi) WBPaper00032310
- atgl-1 (PNPLA domain-containing protein;Patatin-like phospholipase domain-containing protein atgl-1): (RNAi) WBPaper00045710
- R13H8.3 (ncRNA): (allele) WBPaper00040863; (allele) WBPaper00042333
- lin-15: (allele) WBPaper00032289
- unc-119 (Protein unc-119): (allele) WBPaper00002306
- eat-6 (Sodium/potassium-transporting ATPase subunit alpha): (RNAi) WBPaper00042204
- sup-26 (RRM domain-containing protein): (allele) WBPaper00037660
- eef-1B.1 (putative elongation factor 1-beta/1-delta 1): (RNAi) WBPaper00039783
- T08G5.1 (Titin): (allele) WBPaper00034661
- daf-7 (Dauer larva development regulatory growth factor daf-7): (allele) WBPaper00033456
- mtl-2 (Metallothionein-2): (allele) WBPaper00034661
- atfs-1 (Stress activated transcription factor atfs-1): (allele) WBPaper00045028; (allele) WBPaper00045829; (RNAi) WBPaper00035985; 1 more
- egl-15 (Myoblast growth factor receptor egl-15;receptor protein-tyrosine kinase): (allele) WBPaper00044058
- klo-1 (Glycoside hydrolase family 1 protein): (RNAi) WBPaper00037595
- dlc-1 (Dynein light chain 1, cytoplasmic): (RNAi) WBPaper00035192
- daf-18 (Phosphatidylinositol 3,4,5-trisphosphate 3-phosphatase and dual-specificity protein phosphatase daf-18): (RNAi) WBPaper00032946
- mdl-1 (Mad-like protein 1): (RNAi) WBPaper00040863
- eef-2 (Elongation factor 2): (RNAi) WBPaper00039783
- chk-1 (Serine/threonine-protein kinase chk-1): (RNAi) WBPaper00037717
- nuo-6 (NADH dehydrogenase): (allele) WBPaper00042217
- nrps-1 (Fatty acid synthase): (allele) WBPaper00049938
- ZK355.8 (Lipoprotein): (RNAi) WBPaper00041717
- K01G5.13: (allele) WBPaper00040560
- lin-4 (ncRNA): (allele) WBPaper00031252
- nhr-49 (NR LBD domain-containing protein;Nuclear hormone receptor family member nhr-49): (RNAi) WBPaper00027365; (RNAi) WBPaper00031804; (RNAi) WBPaper00044571
- cye-1 (G1/S-specific cyclin-E): (RNAi) WBPaper00035201
- dve-1 (Homeobox protein dve-1): (RNAi) WBPaper00031084
- mdt-15 (Mediator of RNA polymerase II transcription subunit 15): (RNAi) WBPaper00027365; (RNAi) WBPaper00042204
- sek-1 (Dual specificity mitogen-activated protein kinase kinase sek-1): (allele) WBPaper00035315
- daf-14 (Smad-related protein daf-14): (allele) WBPaper00038374
- F17C11.14 (ncRNA): (RNAi) WBPaper00039783
- F17C11.15 (ncRNA): (RNAi) WBPaper00039783
- R13H8.5 (ncRNA): (allele) WBPaper00040863; (allele) WBPaper00042333
- metr-1 (putative methionine synthase): (allele) WBPaper00042204
- ifg-1 (MIF4G domain-containing protein): (RNAi) WBPaper00036765; (RNAi) WBPaper00039783
- pek-1 (Eukaryotic translation initiation factor 2-alpha kinase pek-1): (allele) WBPaper00035294
- cep-1 (Transcription factor cep-1): (allele) WBPaper00044144; (RNAi) WBPaper00037717; (RNAi) WBPaper00041495
- clec-178 (C-type lectin domain-containing protein): (RNAi) WBPaper00039783; (RNAi) WBPaper00032276
- pptr-1 (Serine/threonine-protein phosphatase 2A regulatory subunit pptr-1): (RNAi) WBPaper00032946
- daf-11 (Receptor-type guanylate cyclase daf-11;guanylate cyclase): (allele) WBPaper00033456
- T27A1.3 (F-box domain-containing protein): (allele) WBPaper00036066
- fat-6 (Delta(9)-fatty-acid desaturase fat-6): (RNAi) WBPaper00031804
- K02F3.16: (allele) WBPaper00035891
- gld-1 (Female germline-specific tumor suppressor gld-1): (allele) WBPaper00035201
- tlf-1 (TATA box-binding protein-like 1): (RNAi) WBPaper00004351
- vhl-1 (von Hippel-Lindau tumor suppressor homolog): (allele) WBPaper00040550
- mes-4 (Histone-lysine N-methyltransferase mes-4): (RNAi) WBPaper00038168
- duox-2 (NAD(P)H oxidase (H2O2-forming)): (RNAi) WBPaper00040565
- spg-7 (AFG3-like protein spg-7): (RNAi) WBPaper00035985
- pmk-1 (Mitogen-activated protein kinase pmk-1): (allele) WBPaper00044630
- aha-1 (Aryl hydrocarbon receptor nuclear translocator homolog): (RNAi) WBPaper00036343
- lin-15B (Protein lin-15B): (allele) WBPaper00032289
- daf-16 (Forkhead box protein O): (allele) WBPaper00040863; (allele) WBPaper00042333; (RNAi) WBPaper00032946; 5 more
- cdk-9 (putative cyclin-dependent kinase 9): (RNAi) WBPaper00005411
- F59G1.13 (ncRNA): (allele) WBPaper00031252
- odr-7 (Nuclear hormone receptor family member odr-7): (allele) WBPaper00002421
- aptf-1 (Transcription factor aptf-1): (allele) WBPaper00049336
- eif-1.A (Eukaryotic translation initiation factor 4C): (RNAi) WBPaper00039783; (RNAi) WBPaper00042204
- rme-2 (EGF-like domain-containing protein): (RNAi) WBPaper00006534
- gas-1 (putative NADH dehydrogenase): (allele) WBPaper00042217
- pept-1 (Peptide transporter family 1): (allele) WBPaper00045460
- lin-15A (Protein lin-15A): (allele) WBPaper00032289
- bli-3 (Dual oxidase 1): (RNAi) WBPaper00040565
- fem-1 (Sex-determining protein fem-1): (allele) WBPaper00034714
- klo-2 (Glycoside hydrolase family 1 protein): (RNAi) WBPaper00037595
- cbp-1 (Protein cbp-1): (RNAi) WBPaper00035483; (RNAi) WBPaper00033126; (RNAi) WBPaper00033462
- hsp-60 (Chaperonin homolog Hsp-60, mitochondrial;Heat shock protein 60): (RNAi) WBPaper00035985
- elo-2 (Long chain fatty acid elongase 2): (RNAi) WBPaper00031804
- pks-1 (Fatty acid synthase): (allele) WBPaper00049938
- unc-40 (Netrin receptor unc-40): (allele) WBPaper00040419
- mdt-6 (Mediator of RNA polymerase II transcription subunit 6): (RNAi) WBPaper00027365
- eef-1A.2 (Elongation factor 1-alpha): (RNAi) WBPaper00039783
- utx-1 (JmjC domain-containing protein): (RNAi) WBPaper00041072
- pry-1 (Axin-like protein pry-1): (allele) WBPaper00059995
- pdp-1 (PPM-type phosphatase domain-containing protein): (allele) WBPaper00038374
- prp-8 (Pre-mRNA-splicing factor 8 homolog): (allele) WBPaper00032287
- frh-1 (Frataxin, mitochondrial): (RNAi) WBPaper00041842
- hlh-30 (Helix-loop-helix protein 30): (RNAi) WBPaper00042178
- nhr-64 (Nuclear hormone receptor family member nhr-64): (RNAi) WBPaper00036075
- F59G1.4 (LisH domain-containing protein;VQ domain-containing protein): (allele) WBPaper00031252
- cdf-2 (Cation efflux protein cytoplasmic domain-containing protein): (allele) WBPaper00033166
- glp-1 (glp-1/Notch intracellular domain): (allele) WBPaper00031914
- pigb-1 (Mannosyltransferase): (RNAi) WBPaper00036765; (RNAi) WBPaper00039783
- nhr-10 (Nuclear hormone receptor family member nhr-10): (RNAi) WBPaper00042204
- eef-1G (putative elongation factor 1-gamma): (RNAi) WBPaper00039783
- lid-1 (AB hydrolase-1 domain-containing protein;Abhydrolase domain-containing protein lid-1): (RNAi) WBPaper00045710
- hsf-1 (Heat shock transcription factor hsf-1): (RNAi) WBPaper00035479; (RNAi) WBPaper00035891; (RNAi) WBPaper00040689; 1 more
- xbp-1 (X-box-binding protein 1): (allele) WBPaper00040453; (RNAi) WBPaper00036413
- R13H8.4 (ncRNA): (allele) WBPaper00040863
- mdt-22 (Mediator of RNA polymerase II transcription subunit 22): (RNAi) WBPaper00042204
- elt-2 (Transcription factor elt-2): (RNAi) WBPaper00028482; (RNAi) WBPaper00028945; (RNAi) WBPaper00035891; 3 more
- haf-1 (HAlF transporter (PGP related)): (allele) WBPaper00035985
- Y60C6A.2 (Venom protein): (RNAi) WBPaper00041717
- eif-1 (SUI1 domain-containing protein): (RNAi) WBPaper00036765; (RNAi) WBPaper00039783
- daf-15 (Raptor N-terminal CASPase-like domain-containing protein): (RNAi) WBPaper00036246
- skn-1 (BZIP domain-containing protein;Protein skinhead-1): (allele) WBPaper00035964; (RNAi) WBPaper00034757; (RNAi) WBPaper00039783; 3 more
- unc-85 (putative histone chaperone asf-1): (allele) WBPaper00031891
- hlh-11 (Helix-loop-helix protein 11): (allele) WBPaper00042204
- pcyt-1 (Putative choline-phosphate cytidylyltransferase;choline-phosphate cytidylyltransferase): (RNAi) WBPaper00031072
- C37A2.t1 (tRNA-Cys): (RNAi) WBPaper00035201
- mafr-1 (Repressor of RNA polymerase III transcription MAF1): (RNAi) WBPaper00046188
- daf-12 (Nuclear hormone receptor HR3;Nuclear hormone receptor family member daf-12): (allele) WBPaper00034661
- atf-6 (Transcription factor atf-6 homolog): (allele) WBPaper00035294; (allele) WBPaper00041065
- set-16 (PHD-type domain-containing protein): (RNAi) WBPaper00041072
- ubl-5 (Ubiquitin-like protein 5): (RNAi) WBPaper00027723
- clk-1 (NADPH-dependent 3-demethoxyubiquinone 3-hydroxylase, mitochondrial): (allele) WBPaper00046786
- mce-1 (Methylmalonyl-CoA epimerase, mitochondrial): (allele) WBPaper00042204
- lin-59 (putative histone-lysine N-methyltransferase lin-59): (RNAi) WBPaper00032952
- hus-1 (Checkpoint protein): (allele) WBPaper00005597
- F59G1.12 (ncRNA): (allele) WBPaper00031252
- sams-1 (putative S-adenosylmethionine synthase 1): (allele) WBPaper00042204; (RNAi) WBPaper00036246
- ell-1 (OCEL domain-containing protein): (RNAi) WBPaper00040146
- R13H8.6: (allele) WBPaper00040863; (allele) WBPaper00042333
- npr-35 (G-protein coupled receptors family 1 profile domain-containing protein): (RNAi) WBPaper00037595
- smk-1 (Serine/threonine-protein phosphatase 4 regulatory subunit 3-like central domain-containing protein): (RNAi) WBPaper00027157
- pha-4 (Defective pharyngeal development protein 4): (RNAi) WBPaper00040180
- eef-1A.1 (Elongation factor 1-alpha): (RNAi) WBPaper00039783
- hpl-2 (Chromobox protein homolog hpl-2): (allele) WBPaper00040560
- glp-4 (Valine--tRNA ligase): (allele) WBPaper00031962
- rab-10 (Ras-related protein Rab-10): (RNAi) WBPaper00036246
- sbp-1 (Processed sterol regulatory element binding protein sbp-1): (RNAi) WBPaper00035503; (RNAi) WBPaper00033126; (RNAi) WBPaper00040386; 1 more
- mlt-10 (Molting protein mlt-10): (allele) WBPaper00036066
- F59G1.10 (ncRNA): (allele) WBPaper00031252
- let-363 (Target of rapamycin homolog): (RNAi) WBPaper00036246
- zip-2 (Transcription factor zip-2): (allele) WBPaper00035891; (RNAi) WBPaper00035891
- smf-3 (NRAMP-like transporter smf-3): (allele) WBPaper00040550
- ire-1 (Serine/threonine-protein kinase;non-specific serine/threonine protein kinase): (allele) WBPaper00035294; (allele) WBPaper00040397; (RNAi) WBPaper00033126
- hif-1 (Hypoxia-inducible factor 1;PAS domain-containing protein): (allele) WBPaper00036343; (RNAi) WBPaper00041478
- hsp-4 (Endoplasmic reticulum chaperone BiP homolog;Heat shock 70 kDa protein D): (RNAi) WBPaper00033126
- sel-8 (Protein lag-3): (RNAi) WBPaper00029132
- tbp-1 (TATA-box-binding protein): (RNAi) WBPaper00046188
